Longevity regulating pathway
Caenorhabditis elegans, WormEnrichr library KEGG 2019

Set type: genes taking part in a curated pathway

Genes (93):
aak-1, aak-2, aakb-1, aakb-2, aakg-1, aap-1, acy-1, age-1, akt-1, akt-2, atf-4, atg-5, C46G7.1, clpp-1, ctl-1, ctl-2, ctl-3, daf-12, daf-15, daf-16, daf-18, daf-2, daf-36, daf-9, ddl-1,
ddl-2, dve-1, F11F1.1, F44E5.4, F44E5.5, F49C12.12, fard-1, fat-5, fat-6, fat-7, ftt-2, gcs-1, gst-4, haf-1, hcf-1, hda-1, hda-2, hda-3, hif-1, hsb-1, hsf-1, hsp-1, hsp-12.6, hsp-16.1, hsp-16.11,
hsp-16.48, hsp-16.49, hsp-6, hsp-60, hsp-70, ins-7, ist-1, jkk-1, jnk-1, kgb-1, kgb-2, kin-1, kri-1, let-363, let-60, lgg-1, lipl-4, lips-17, mtl-1, nhr-80, parp-1, parp-2, pha-4, pmk-1, pmk-2,
pmk-3, R04A9.7, rsks-1, sek-1, sip-1, sir-2.1, skn-1, smk-1, sod-1, sod-2, sod-3, sod-4, sod-5, tcer-1, timm-23, ubl-5, unc-51, vhl-1
